Organism: Mus musculus
Source: Gene Ontology annotations
Aspect: biological process
Evidence codes: ISO sequence orthology

Genes annotated directly (1):
- Dbh (dopamine beta hydroxylase): involved in, ISO

GO term: octopamine metabolic process
The chemical reactions and pathways involving octopamine, 1-(p-hydroxyphenyl)-2-aminoethanol. The D enantiomer is about one-tenth as active as norepinephrine and is found in the salivary glands of Octopus and Eledone species.
Identifier: GO:0046333
Synonyms: octopamine metabolism
Parent terms: is a alcohol metabolic process; is a phenol-containing compound metabolic process
